Gene list: Exc L5-6 FEZF2 CFTR - Brain
Species: Homo sapiens
Database: Enrichr library HuBMAP ASCTplusB augmented 2022
Set type: marker genes of a cell type
Resource: https://hubmapconsortium.github.io/ccf-asct-reporter/

Genes (103):
AFG1L, AFTPH, ANKH, APBB2, ARHGEF12, ATE1, ATP7B, BBS2, BCKDHB, BLTP1, BMPR2, C2CD2L, CARF, CD83, COG6, DBT, DICER1, DNAAF9, DOP1A, DYNC2H1, ERCC6, EXOC6B, FAM135A, FARP1, FBXL4,
FGD6, FMNL1, FNIP1, FRS2, GAN, HACE1, HERC1, HIVEP1, IKZF2, ITSN1, KATNAL1, KIDINS220, KLHL24, LOC105374392, LRRC1, MAP4K5, MEF2D, MON2, MTMR9, MYO9A, NADK2, NF1, NFAT5, NR4A1, NR4A2,
NR4A3, PARD3B, PEX1, PHLPP2, PIK3C3, PIKFYVE, PLEKHA5, PLEKHM3, POLI, PPP2R3A, PRDM5, PRKD1, PTK2, RABGAP1, RALGAPA1, RAPGEF2, RASAL2, RASSF5, RICTOR, RPS6KC1, SAMD8, SANBR, SBF2, SECISBP2L, SEMA3D,
SENP6, SLC30A4, SMAP2, SPAG16, SUGT1, SUPT3H, SYDE2, TAOK1, TBCEL, TBCK, TDRD3, TJP1, TLCD5, TMEM135, TOGARAM1, TRPC1, TTC33, USP25, USP33, VEZT, VPS13D, WDFY3, WDR19, ZC3H12C, ZDHHC17,
ZFYVE16, ZMYM2, ZNF236
